Organism: Homo sapiens
Source: Enrichr library Rare Diseases AutoRIF ARCHS4 Predictions
Set type: genes associated with a disease
Resource: https://amp.pharm.mssm.edu/geneshot/

Genes (200):
ADIPOR2 EPOP SURF4 GNA11 SEC61A1 PXDC1 CLUH INPPL1 RRBP1 RAB5C C4A CRAT SREBF2 DVL1 LMNA HPR USP19 CYP17A1 SERPINA5 INF2 RGN ALDH4A1 PFKFB3 LAMP1 KIFC3
SLC4A2 NOMO2 C4B PLEKHM2 SLC39A14 FURIN ZC3H7B NR1H4 NACC1 ARHGEF10L CDC42BPB KDELR1 MYO1C MGAT4B ALDH3A2 BCL3 GLUD1 ZDHHC5 PPARD MLEC PC NOP9 C2 AOX1 MST1
TPCN1 TBC1D9B SUPT6H AGPAT3 SDF4 LONP1 ABTB2 MAT1A TMBIM1 RAD23B FOSL2 NPLOC4 TSPAN4 TMEM63B IER3 CENPB FDXR OAF INTS1 TICAM1 ZC3H12A HDLBP DVL3 PROC NCOR2
SQSTM1 PLCB3 TBX3 TRIP10 AGFG2 OSGIN1 MAFK PPIF H6PD CARM1 SPHK1 DAG1 F2 C7 NR5A1 ARHGEF11 POR PHRF1 TOM1 SULT2A1 CERS2 GNS APH1A FDX1 P4HB
MOGS MGAT1 LDHD KCNQ1 NDST1 PAPSS2 CLCN7 SEPTIN9 RARRES2 MFN2 MAFG PLXNB2 SLC23A2 KIAA2013 ANKRD52 MAPKAPK2 TAOK2 CHMP4B SCAP ABCD1 CYP11B1 AKT1S1 CYP11A1 PCYT2 GRINA
DLST SLC39A7 CLPTM1 SCAF1 ACADVL CYP21A2 LYVE1 MTARC2 BCAR1 LDLR DDB1 CD81 GAA DOT1L PACSIN3 PPP6R2 ATRN SEC16B SNX9 PCK2 ICAM1 ALAS1 SMG5 ATP2A2 GRAMD1A
GRAMD1B UPF1 EPHX1 SCARB1 GALNT2 ILRUN AKT1 RPTOR PIM3 NUCB1 APOE TMEM214 KIF1C SPTBN1 GANAB LAMB2 SPSB1 BAG6 SELENOP OGDH AP3D1 TNS3 EIF4G1 RAB20 NFE2L1
SZRD1 DAB2IP FLII SLC12A4 ESRRA RUSF1 GJB1 LSS PRKACA NECTIN2 NAGLU CFB NOMO1 ST3GAL4 EPN1 LRP5 PAH ERF TNIP1 STAR CAPNS1 TJP2 TMEM176A LGALS3BP SLC38A10

Set: Adrenal adenoma familial
